GO term: RNA import into nucleus
Species: Sus scrofa
Database: Gene Ontology annotations
Description: The import of RNA from the cytoplasm to the nucleus.
Identifier: GO:0006404
Synonyms: RNA import into cell nucleus; RNA transport from cytoplasm to nucleus; RNA-nucleus import
Parent terms: is a RNA transport; is a import into nucleus
Child terms with annotated genes: snRNA import into nucleus (2)
Aspect: biological process
Evidence codes: IEA electronic annotation

Genes annotated directly (2):
- KPNB1 (karyopherin subunit beta 1): involved in, IEA
- SNUPN (snurportin 1): involved in, IEA

Further genes annotated to more specific terms (1):
RAN
